GO term: membrane repolarization during SA node cell action potential
Species: Bos taurus
Database: Gene Ontology annotations
Description: The process in which an SA node cardiac muscle cell membrane potential changes in the direction from the positive membrane potential at the peak of the action potential towards the negative resting potential.
Identifier: GO:0086052
Synonyms: membrane repolarization involved in regulation of SA node cardiac muscle cell action potential; membrane repolarization involved in regulation of SAN cardiac muscle cell action potential; membrane repolarization involved in regulation of sinoatrial node cardiac muscle cell action potential
Parent terms: is a membrane repolarization during cardiac muscle cell action potential; part of SA node cell action potential
Aspect: biological process
Evidence codes: IEA electronic annotation

Genes annotated directly (1):
- KCNA5 (potassium voltage-gated channel subfamily A member 5): involved in, IEA
